Organism: Canis lupus familiaris
Source: Gene Ontology annotations
Aspect: biological process
Evidence codes: IEA electronic annotation

Genes annotated directly (2):
- PIWIL2 (piwi like RNA-mediated gene silencing 2): involved in, IEA
- TUT4 (terminal uridylyl transferase 4): involved in, IEA

GO term: transposable element silencing by mRNA destabilization
A transposable element silencing mechanism in which mRNAs transcribed from transposons are targeted for degradation.
Identifier: GO:0141008
Synonyms: post-transcriptional retrotransposon silencing
Parent terms: is a transposable element silencing; is a mRNA destabilization
